Set: organic substance transport (GO:0071702)
Species: Danio rerio
Database: FishEnrichr library GO Biological Process 2018
Set type: genes annotated to a Gene Ontology biological process

Genes (19):
npc1 cav3 abca1b abca5 cav2 abca3b cav4b abca2 cav4a slc10a2 mttp abca4b abca7 abca1a cav1 abca12 abca4a slco1d1 slc50a1
